Organism: Canis lupus familiaris
Source: Gene Ontology annotations
Aspect: biological process
Evidence codes: IEA electronic annotation

Genes annotated directly (2):
- ARL8B (ADP ribosylation factor like GTPase 8B): involved in, IEA
- TPCN2 (two pore segment channel 2): involved in, IEA

GO term: endosome to lysosome transport of low-density lipoprotein particle
The directed movement of low-density lipoprotein particle from endosomes to lysosomes.
Identifier: GO:0090117
Synonyms: endosome to lysosome transport of LDL
Parent terms: is a endosome to lysosome transport; is a vesicle-mediated cholesterol transport
